# postalar bristle

Organism: Drosophila melanogaster
Source: FlyBase phenotype annotations (phenotypic class, or the anatomical structure affected)

The most posterior macrochaeta of the scutum, located laterally in two pairs, anterior and posterior.

Genes whose perturbation gives this phenotype (8):
- amos (absent MD neurons and olfactory sensilla): amos<Tft> (increased number)
- ap (apterous): ap<KO2> (decreased number) PMID:37804590; ap<KO1> (decreased number) PMID:37804590
- Dronc (Death regulator Nedd2-like caspase): Dronc<51> (increased number) PMID:15572131; Dronc<KG02994> (increased number) PMID:15572131
- mir-bft (bereft): mir-bft<6> PMID:12019237
- mirr (mirror): mirr<Sai2> PMID:9477320
- sc (scute): sc<M6> PMID:14704182; sc<3>
- sna (snail): sna<Sco>
- wdn (wings down): wdn<181> (maternal effect) PMID:1592256; wdn<48> (maternal effect) PMID:1592256

Further genes annotated to more specific terms (16):
noc, pad, fout, ac, C62, grunt, wg, N, gro, usdy, TBPH, Chi, grdf, H, CtBP, frc

Identifier: FBbt:00004309
Synonyms: postalar seta
Parent terms: is a macrochaeta; is a adult thoracic mechanosensory chaeta; is a bristle of mesothoracic tergum; part of scutum
Child terms with annotated genes: anterior postalar bristle (13); posterior postalar bristle (10)
